Gene set: TG(16:1(9Z)/20:2n6/22:6(4Z,7Z,10Z,13Z,16Z,19Z))
Species: Homo sapiens
Database: Harmonizome dataset HMDB Metabolites of Enzymes
Link: http://www.hmdb.ca/metabolites/HMDB48807
Set type: metabolite
Association: protein-metabolite associations by manual literature curation
Measurement: association by literature curation

Genes (34):
APOA1, APOA4, APOA5, APOB, APOC3, APOE, CD36, CEL, CES1, CETP, CPT1A, CPT1B, CPT2, DGAT1, DGAT2, LIPA, LIPC, LIPE, LIPF, LIPG, LPL, MGLL, MOGAT1, MOGAT2, MOGAT3,
MTTP, P4HB, PLB1, PNLIP, PNLIPRP1, PNLIPRP2, PNPLA3, PNPLA4, SLC27A1
